MYH8
Homo sapiens, Harmonizome dataset NURSA Protein-Protein Interactions

myosin, heavy chain 8, skeletal muscle, perinatal. Myosins are actin-based motor proteins that function in the generation of mechanical force in eukaryotic cells. Muscle myosins are heterohexamers composed of 2 myosin heavy chains and 2 pairs of nonidentical myosin light chains. This gene encodes a member of the class II or conventional myosin heavy chains, and functions in skeletal muscle contraction. This gene is predominantly expressed in fetal skeletal muscle. This gene is found in a cluster of myosin heavy chain genes on chromosome 17. A mutation in this gene results in trismus-pseudocamptodactyly syndrome. [provided by RefSeq, Sep 2009] (NCBI Entrez Gene Database, 4626)

Link: http://www.ncbi.nlm.nih.gov/gene/4626
Set type: interacting protein
Association: protein-protein associations by co-occurrence of proteins in complexes recovered using IP-MS
Measurement: protein complex by immuno-precipitation followed by mass spectrometry

Genes (1):
DNAH5
